Organism: Homo sapiens
Source: Enrichr library Rare Diseases AutoRIF ARCHS4 Predictions
Set type: genes associated with a disease
Resource: https://amp.pharm.mssm.edu/geneshot/

Genes (200):
CCR5, TMEM127, ITGAX, FERMT3, SRC, GRN, PPP1R18, FMNL1, PPM1M, CD68, ARAP1, CYBA, NUCB1, ELL, NFKB1, NFKB2, MAPKAPK2, HELZ2, BCL3, LYN, CXCL16, CTSZ, EFHD2, CD53, MYO1G,
NCF2, IRF5, ARHGAP27, HCLS1, SH3BP1, GPR84, PTPN6, MVP, HLA-E, SBNO2, RIN3, ADORA2A, TICAM1, ALOX5, ICAM1, CD14, IRF9, C3AR1, TLR8, NPL, DOCK2, ADGRE2, TNFRSF1B, PARP14, STX11,
TLR2, CD4, GBP2, ADPRH, EHBP1L1, IFNGR2, NCF1B, FLVCR2, PARP12, OSCAR, TYMP, STK40, CHST15, MGAT1, WIPF1, NCF1, MPEG1, ANXA11, HCK, TYK2, RASSF5, VASP, FCGR2B, ARHGAP30, TFEB,
GPSM3, THEMIS2, LILRB1, NINJ1, AMPD3, NCKAP1L, SIGLEC1, PLEKHO1, ZC3H12A, HLA-DRB1, LCP2, MOB3C, LAP3, ARRB2, MYO9B, LILRB3, MSC, TNFRSF14, RAPGEF1, PIM3, SIRPA, CTSS, PTAFR, CYTH4, ADA2,
UNC93B1, TNFAIP2, CD274, IL4R, CSF2RB, TEP1, LITAF, AOAH, LGALS9, CD86, ADAM8, APOBR, CEBPB, ACSL1, AP5B1, STXBP2, C5AR1, C1QC, CTSH, NFKBIE, CTDSP1, PLAUR, FGR, RHOG, SQOR,
OGFR, TOM1, HLA-B, CD163, TYROBP, PLEK, CD40, NADK, LSP1, TMBIM1, SLC15A3, PRKCD, HLA-A, PIK3AP1, GAK, CYTH1, PIK3R5, VAV1, ELF4, PLCB2, IL10RA, IL6R, TAP1, CSK, CYBB,
IRF1, SECTM1, TCIRG1, RXRA, CREG1, TPP1, TRIM25, AQP9, CYP27A1, TNIP1, CCR1, HLA-DMB, CSF1R, ARPC1B, EMILIN2, GNAI2, LCP1, WAS, OAS1, RPS6KA1, FCER1G, FURIN, DHX58, TBXAS1, ITGAM,
PSAP, IFI30, NOD2, LILRB4, STAT6, LAPTM5, SLC43A2, MX2, PLEKHO2, ABCD1, GMIP, HLA-DPB1, LILRB2, EHD1, RNF19B, RELB, FCGRT, NCF1C, TRAF1, PILRA, SMAP2, SIGLEC9, SPI1, MAN2B1, PARP10

Gene list: Onchocerciasis
